Organism: Gallus gallus
Source: miRDB v6.0
Method: targets predicted by MirTarget, scored from 50 to 100; a score above 80 is most likely real

Predicted targets, score 80 to 90 (76):
- ADAMTS5 (ADAM metallopeptidase with thrombospondin type 1 motif 5)
- ANAPC10 (anaphase promoting complex subunit 10)
- ARHGAP5 (Rho GTPase activating protein 5)
- ATXN2 (ataxin 2)
- B4GALT6 (beta-1,4-galactosyltransferase 6)
- BRWD3 (bromodomain and WD repeat domain containing 3)
- CA3 (carbonic anhydrase 3B)
- CGNL1 (cingulin like 1)
- CHAT (choline O-acetyltransferase)
- COL5A2 (collagen type V alpha 2 chain)
- CREG1 (cellular repressor of E1A stimulated genes 1)
- CSNK2A1 (casein kinase 2 alpha 1)
- CYBC1 (cytochrome b-245 chaperone 1)
- DPM1 (dolichyl-phosphate mannosyltransferase subunit 1, catalytic)
- DTNBP1 (dystrobrevin binding protein 1)
- DTWD2 (DTW domain containing 2)
- DYNC1I2 (dynein cytoplasmic 1 intermediate chain 2)
- E2F3 (E2F transcription factor 3)
- EGFLAM (EGF like, fibronectin type III and laminin G domains)
- ETF1 (eukaryotic translation termination factor 1)
- EXOC5 (exocyst complex component 5)
- FAM199X (family with sequence similarity 199X)
- FKBP15 (FK506 binding protein 15)
- FLI1 (Fli-1 proto-oncogene, ETS transcription factor)
- FN3K (fructosamine 3 kinase)
- FNIP2 (folliculin interacting protein 2)
- GAS2L3 (growth arrest specific 2 like 3)
- GLRB (glycine receptor beta)
- HDAC2 (histone deacetylase 2)
- ICE1 (interactor of little elongation complex ELL subunit 1)
- IFT57 (intraflagellar transport 57)
- INPP4A (inositol polyphosphate-4-phosphatase type I A)
- IRAK4 (interleukin 1 receptor associated kinase 4)
- KNTC1 (kinetochore associated 1)
- LYVE1 (lymphatic vessel endothelial hyaluronan receptor 1)
- MAP3K9 (mitogen-activated protein kinase kinase kinase 9)
- MARCHF6 (membrane associated ring-CH-type finger 6)
- MPP6 (membrane palmitoylated protein 6)
- MSGN1 (mesogenin 1)
- MXD4 (MAX dimerization protein 4)
- MYO3B (myosin IIIB)
- NCAM2 (neural cell adhesion molecule 2)
- NUCB2 (nucleobindin 2)
- OLFM1 (olfactomedin 1)
- P4HA1 (prolyl 4-hydroxylase subunit alpha 1)
- PARVA (parvin alpha)
- PCMTD1 (protein-L-isoaspartate (D-aspartate) O-methyltransferase domain containing 1)
- PPM1K (protein phosphatase, Mg2+/Mn2+ dependent 1K)
- PRELID3A (PRELI domain containing 3A)
- PRPF18 (pre-mRNA processing factor 18)
- PUDP (pseudouridine 5'-phosphatase)
- RAB39A (RAB39A, member RAS oncogene family)
- RAB9A (RAB9A, member RAS oncogene family)
- RBBP8 (RB binding protein 8, endonuclease)
- RGS7BP (regulator of G-protein signaling 7 binding protein)
- RTN4 (reticulon 4)
- SELENOF (selenoprotein F)
- SH3TC1 (SH3 domain and tetratricopeptide repeats 1)
- SOWAHA (sosondowah ankyrin repeat domain family member A)
- SPAG6 (sperm associated antigen 6)
- SPECC1 (sperm antigen with calponin homology and coiled-coil domains 1)
- STIM2 (stromal interaction molecule 2)
- STK39 (serine/threonine kinase 39)
- STK4 (serine/threonine kinase 4)
- STX16 (syntaxin 16)
- STX19 (syntaxin 19)
- TBC1D23 (TBC1 domain family member 23)
- TBK1 (TANK binding kinase 1)
- TECPR1 (tectonin beta-propeller repeat containing 1)
- TIAL1 (TIA1 cytotoxic granule associated RNA binding protein like 1)
- TMEM135 (transmembrane protein 135)
- TRH (thyrotropin releasing hormone)
- TRMT13 (tRNA methyltransferase 13 homolog)
- UBN2 (ubinuclein 2)
- USP38 (ubiquitin specific peptidase 38)
- ZNF143 (zinc finger protein 143)

Predicted targets, score 90 to 100 (23):
ACBD5 BEND4 CASP3 CCDC80 EEA1 FAM149A GABRA1 GPX8 GUCY1A2 HIF1A HNF1B INVS KIF26A OMG PIF1 PITPNM3 PLEKHA3 SKIV2L2 SPG20 TOMM20 TSC22D1 TSPO2 VPS4B

Transcript models since retired from RefSeq, score 80 or more (49):
- XM_015294268
- XM_015296083
- XM_004942771
- XM_015289202
- XM_015284550
- XM_015289678
- XM_004938480
- XM_015289692
- XM_015281844
- XM_015284551
- XM_015277974
- XM_015282595
- XM_015293042
- XM_015272945
- XM_015291426
- XM_015291427
- XM_015293637
- XM_015278902
- XM_004938488
- XM_004938751
- XM_015297457
- XM_015281364
- XM_015274672
- XM_015277773
- XM_015278160
- XM_015278901
- XM_015289203
- XM_015289679
- XM_004938489
- XM_004938482
- XM_413790
- XM_015288709
- XM_015296363
- XM_015289677
- XM_004945102
- XM_015277237
- XM_015290229
- XM_015287271
- XM_015285569
- XM_015280086
- XM_015281846
- XM_015281552
- XM_004947758
- XM_004938750
- XM_015275281
- XM_015281845
- XM_003641852
- XM_015277780
- XM_015276817

microRNA: gga-miR-6590-3p
